Organism: Candida albicans SC5314
Source: Gene Ontology annotations
Aspect: cellular component
Evidence codes: IBA biological aspect of ancestor; IEA electronic annotation

Genes annotated directly (3):
- TUB4: part of, IEA
- SPC97: part of, IBA
- SPC98 (Spc98p): part of, IBA

Further genes annotated to more specific terms (4):
MYO1, STU2, MZT1, SPC72

GO term: gamma-tubulin complex
A multiprotein complex composed of gamma-tubulin and other non-tubulin proteins. Gamma-tubulin complexes are localized to microtubule organizing centers, and play an important role in the nucleation of microtubules. The number and complexity of non-tubulin proteins associated with these complexes varies between species.
Identifier: GO:0000930
Parent terms: is a protein-containing complex; part of microtubule organizing center
Child terms with annotated genes: gamma-tubulin ring complex (7)
